Organism: Mus musculus
Source: miEAA, miRPathDB GO Biological process mature

microRNAs (8):
mmu-miR-151-3p mmu-miR-1a-3p mmu-miR-206-3p mmu-miR-378b mmu-miR-463-3p mmu-miR-503-5p mmu-miR-664-3p mmu-miR-677-5p

microRNA set: response to testosterone
